microRNA set: NONMMUG013124
Species: Mus musculus
Database: miEAA, NPInter mature

microRNAs (7):
- mmu-miR-200c-3p
- mmu-miR-135a-5p
- mmu-miR-133c
- mmu-miR-429-3p
- mmu-miR-133b-3p
- mmu-miR-190a-5p
- mmu-miR-190b-5p
